Organism: Homo sapiens
Source: Enrichr library IDG Drug Targets 2022
Set type: protein targets of a drug or compound
Resource: https://drugcentral.org/

Genes (9):
TUBB4A, TUBB8, TUBB4B, TUBB6, TUBB1, TUBB3, TUBB2A, TUBB, TUBB2B

Gene set: Cabazitaxel
